# HP_RETINAL_ARTERIAL_TORTUOSITY

Organism: Homo sapiens
Source: MSigDB 2026.2.Hs, Human Phenotype Ontology

Retinal arterial tortuosity. The presence of an increased number of twists and turns of the retinal artery. [https://orcid.org/0000-0002-0736-9199, PMID:10193892]

Members (13):
- MT-ND1 (mitochondrially encoded NADH dehydrogenase 1)
- SELENOI (selenoprotein I)
- COL4A1 (collagen type IV alpha 1 chain)
- MT-CO3 (mitochondrially encoded cytochrome c oxidase III)
- MT-ND4L (mitochondrially encoded NADH 4L dehydrogenase)
- NEK1 (NIMA related kinase 1)
- ESAM (endothelial cell adhesion molecule)
- MT-ND5 (mitochondrially encoded NADH dehydrogenase 5)
- MT-ATP6 (mitochondrially encoded ATP synthase 6)
- MT-ND6 (mitochondrially encoded NADH dehydrogenase 6)
- MT-CYB (mitochondrially encoded cytochrome b)
- MT-ND2 (mitochondrially encoded NADH dehydrogenase 2)
- MT-ND4 (mitochondrially encoded NADH dehydrogenase 4)

Exact source: HP:0000631
